Gene list: adult stem cell
Species: Homo sapiens
Database: Harmonizome dataset TISSUES Text-mining Tissue Protein Expression Evidence Scores
Description: Adult stem cells are undifferentiated cells that reproduce daily to provide certain specialized cells. Until recently it was thought that each of these cells could produce just one particular type of cell. This is called differentiation. However in the past few years, evidence has been gathered of stem cells that can transform into several different forms. (BRENDA Tissue and Enzyme Source Ontology, BTO_0002666)
Set type: tissue
Association: protein-tissue associations from automated text-mining of biomedical literature
Measurement: association by text-mining

Genes (1653):
CD34, NES, PROM1, IL3, FLT3, THY1, THPO, CXCL12, CSF2, CSF3, PSMA7, BMP2, CD44, RUNX2, NOTCH1, CD38, SOX2, BGLAP, ALPL, ALPG, ALPP, KITLG, HLA-C, FGF2, NANOG,
SOX9, GFAP, CD33, ACAN, HOXB4, DCX, HBA1, HBA2, RUNX1, CD4, OLIG2, VEGFA, CD19, SHH, MCAM, MPL, PAX6, TGFB1, SPP1, GATA2, PIGA, SP7, FN1, AKT1, BMI1,
ASCL1, NCAM1, CXCR4, RBFOX3, BMP4, SPTA1, BDNF, FUT4, TP53, JAK2, ABCG2, GATA4, KRT19, NEUROG3, IBSP, IL6, KDR, MATK, EPO, NOG, WNT3A, ISL1, PAX7, HLA-A, IGF1,
JAG1, KLF4, VCAM1, INS, ALB, STAT3, FGF1, BMP7, MYOD1, PPARG, HES5, NUMB, TNF, GDNF, TGFB3, TSPO, NGFR, HOXA9, ITGA4, DLL1, NKX2-2, MEIS1, NEUROD1, ABL1, VWF,
TERT, HOXD9, ITGAM, GJA1, EPOR, TAL1, IL11, TFRC, ITGA5, LGR5, COL2A1, CDKN2A, FER, LMO2, CASP3, DKK1, KRT15, CDH5, CCND1, CD24, ITGA2B, ENO2, MYF5, NGF, AFP,
ELAVL3, PCNA, NEUROG2, CD7, CR1, PAX3, CNTF, VSX2, CDH2, CSF3R, DLK1, MAP2, SOX1, ITGB3, ARHGEF1, TH, PTPRC, BMP6, FLT1, PAX2, SPARC, GALC, NTF3, MSI1, SOX17,
ANXA5, MNX1, RBPJ, GDF2, FXYD5, ANGPT1, SRY, EZH2, HNF4A, IVD, NEUROG1, TET2, CD86, H3-7, MTOR, H3-3B, H3-3A, FOXP3, COL1A1, GLB1, FANCC, DES, NUP98, WT1, IL2,
MEF2C, PDGFRA, CDKN1A, OLIG1, MMP9, ICAM1, PTEN, IL7, RAG2, GLI1, CCR4, WNT5A, NOTCH2NLA, NOTCH2, TNNT2, GMPS, CCL3, MYOG, MBP, KRT14, ASXL1, COL10A1, KRT18, KRT8, NR2E1,
SOX10, GFI1, IL2RG, FGF7, MET, IDO1, CDH1, KRT7, LCK, CD9, DNMT3B, REST, IL1B, NEDD4L, CD80, FABP4, FABP7, CD164, NEDD4, FGF4, HDAC9, EBF1, MECOM, FGFR1, CSF1R,
PAX4, FGF10, MMP2, PAX5, SMAD2, KRT3, BAX, IL1A, BCR, BCL2L1, CCR5, PDGFB, MYB, TNC, ADA, ATOH7, IHH, DLX5, EVPL, EGFR, DNTT, HRAS, PDXK, SOX4, SRC,
TNMD, ID2, IL4, PTF1A, CD59, HEY1, CD52, FOXA2, LEF1, KIR3DL2, LHX2, SIRT1, CD40, FANCA, PDGFRB, TNFRSF11B, EPCAM, SFTPC, MYH11, SMO, TCF3, PTPN11, MRAP, CLEC11A, COMP,
RGMA, PTCH1, KRT5, HIF1A, ID1, MSI2, SOX5, FOXG1, ZBTB16, NKX2-5, TCF4, CDKN1B, ITGB1, IL10, ALCAM, GFI1B, DSPP, MYOCD, SYP, NOTCH4, CD48, CCL2, NOS3, IFNA1, HES3,
KLF10, CSF1, SPI1, DMD, RHO, HLA-DPB1, IL7R, CDK2, TNFSF10, WNT10B, FLI1, WNT1, HLA-B, FGF8, CREB1, FASLG, PTH, NPM1, CD83, JUN, HMGA2, BIRC5, LEP, SOX6, GCG,
GATA3, MYCN, PGK1, SH2B3, MIXL1, SELL, DCN, GDF5, CCND2, ATM, SOX11, RAC1, RAC3, HBG2, CD5, KLF1, GBA1, PIWIL1, GYPA, MSX2, SMAD4, ITGAL, NOTCH3, LRIG1, FGFR2,
SMAD3, MMP13, POU5F1, SALL4, PBX1, CRX, GDF7, DPP4, AXIN2, NRAS, WWTR1, F8, CDK4, CDC42, ESR1, CD68, CDKN1C, CD40LG, RAG1, HDAC1, CD55, KIR2DL1, ID3, KRAS, TNNI3,
SIX2, CLPS, WNT11, CD200, SMAD5, EWSR1, PRDM16, AIF1, CXCL8, HES1, RCVRN, KLRC1, NUMBL, TLR4, NEDD9, MBTPS1, JAG2, LRP5, DNMT1, KIT, TBR1, ERBB2, SOD2, NAAA, TIMP1,
IDUA, GLI2, HLA-G, SOX3, CDH11, CEBPE, CCR2, CITED1, OSM, LGR6, SLC17A5, GAP43, OTX2, PROX1, DHFR, SPRY1, TBX1, FGFR3, GSX2, ABCB1, LPL, FOXD3, DLL4, PRKN, IFNG,
BMPR1A, TAGLN, KDM6B, PPCS, RARS1, SFRP1, ID4, PRC1, PTHLH, SEBOX, TGFB2, TNFSF11, DNMT3A, LGR4, IGF2, JAK3, FANCD2, SFRP2, MYC, EFNB2, DICER1, PF4, AHR, GP1BA, CABIN1,
MESP1, CCR7, TF, TMPRSS11D, HOXA10, CCL5, STAT5A, MGMT, LGALS1, B2M, SELP, FOS, NF1, LYL1, MLLT1, LMNA, TBX5, CALB2, MPO, FBXW7, APOE, CNP, HES6, PITX2, GLI3,
ALDH1A1, RARA, POU4F2, TMSB4X, NRG1, SMARCA4, RSPO1, SCGB1A1, FIP1L1, FTH1, CD69, HMX1, DLL3, TNFRSF1B, RPS6KB2, FTL, RB1, IDH1, ITGA6, FOXO3, MDM2, SELPLG, SRF, OSTC, B3GAT1,
PREB, CTPS1, FZD1, ATOH1, RET, CD27, ETV6, PLCL1, MSX1, KRT12, SCARB2, ARHGAP45, AR, CCN2, MC1R, CCR1, WNT3, CTNNB1, IGF1R, SMAD9, RELN, IL17A, CD36, PRF1, CDK6,
ABO, NKX2-1, NEFM, PRG4, IL5, SIRPA, MITF, SYS1, NFE2, YAP1, CCND3, MYH6, ANGPTL5, SOX21, FGF9, LMX1A, CSF2RA, AMELY, NDN, POU5F1B, PODXL, UTF1, APP, FLT3LG, JAK1,
GATA6, PSEN1, TIE1, ACP3, UROS, AMELX, FLT4, MAPK8, SHMT2, MAPK3, HMOX1, SELE, SLC2A2, CD47, IVL, FICD, STMN2, BCL11B, SCARB1, GMNN, SIX3, PAFAH1B1, FOXJ1, HLA-E, CD58,
NELL1, TYRO3, VAV1, UNC13D, STAT1, CD63, CD96, GZMB, TNFRSF1A, CXCR3, PDX1, GDF6, PTN, HBB, HGF, FOXP2, PRKDC, PTGS2, SPTB, FEZF2, KMT2E, CASP8, CALB1, RUNX1T1, FOXK2,
WNT2B, NFATC1, CBFA2T3, TLR2, ZNRF3, ITGA2, GSK3B, CTLA4, DCLRE1C, ENG, KIR2DL3, EGR1, CRP, CXCL10, FOXK1, OGN, HDAC3, TWIST2, LRP6, MIR17, WAS, MYO1G, CSPG4, SUZ12, DCLK1,
VCAN, BGN, ANGPT2, SATB2, MSTN, COL3A1, SIX1, CCR3, HLA-DQB3, SCAI, HADH, GOT2, WNT7B, MAPT, CD276, MOG, TAT, EMX1, FZD7, KLRD1, EDA, FZD9, GDF11, S100A4, MMP1,
CXCR2, BANF1, CCL3L1, NEUROD4, STAT5B, BCL2, FRZB, TWIST1, FOXO1, SYN1, CD81, LTF, MMP14, H2AX, FOXA1, KLRK1, UBE2S, XIAP, FOXN4, CHAT, PTPN3, ACTC1, ZFP42, BAALC, PTH1R,
CHGA, HOXD13, CASP9, GAPDH, MYF6, AXIN1, KERA, FZD8, HOXB8, IL6R, CD79A, CXCL1, LAMB2, IKZF1, MYEF2, MECP2, BCL2L11, NR3C1, ILK, MELK, GYPC, EMX2, PHLDA1, KLF15, TUBG1,
NRL, CD109, POU4F1, TBX18, RPS14, NKX6-2, EYA1, IRF8, DKK2, IL15, SMTN, CFD, NEUROD2, SIX6, LIFR, RTN4R, PITX3, ZFX, GSTA1, ZNF423, FZD5, PLP1, LUM, MCM2, VCL,
CXCL5, SALL1, ZHX2, MGAT4C, KRT10, MYD88, HMGB1, CRKL, ACTB, IFNB1, TCF7, IL2RA, MAP1B, CDX4, ITGB4, ARSA, SST, HOXB3, UBE2K, HEY2, LHX1, ASRGL1, MIR10A, NKX6-1, HLA-DRB4,
SMAD7, DEK, KDM1A, ACE, FOXN1, EOMES, MCM7, GPC4, CCN3, LYZ, PPY, CD74, BMPR2, NDEL1, CEND1, EIF2AK3, BCL11A, GJC1, AK6, ABCB5, SLC6A7, HBEGF, SOST, S1PR1, PTPN18,
KIR3DL1, GINS4, ELANE, IL3RA, ETS1, NR4A2, PTPRD, CDK1, PTPN12, INSC, DBX1, EPHB3, PGF, ESAM, ACTG1, RLBP1, DAZL, IRF6, KMT2A, ZFPM1, TINF2, PRRX1, MAFB, TCF21, CYTL1,
SOCS3, CASP8AP2, ADIG, UBA3, CDKN2B, DKC1, MEIS2, SMARCA2, CAT, RAC2, TIMP2, LOX, EN1, TBX3, IL1RN, GATA1, THBD, FZD6, ASPM, MIR210, IGDCC4, GAB2, NCAN, TLR3, C6orf136,
PCDHB11, NHSL2, WNT9B, NFIX, GPR17, EPHB4, HGFAC, S100B, MIR31, CHRDL1, BECN1, MIR221, ELF4, NCR1, CD22, CASR, MAG, BCL6, DLX1, CMA1, JPH4, HAS1, GSTA4, MIR145, CREBBP,
NOX4, NEFH, CKAP2, LHX8, NTN1, TDO2, TRIM32, TGFBR2, RSPO4, PRAME, ZNF521, INA, LYVE1, TNK1, MAML1, PAXBP1, GPI, TRIB2, RELB, EPHB2, MS4A3, MSGN1, CASP5, HOXC4, CTSK,
BMP3, NLK, GSTA3, ELF5, WNT7A, PXN, CCNE1, CYCS, VIM, IFNGR1, FUS, LYN, GAD1, CCN1, DGCR8, VEGFC, CAV1, FOXM1, SOX12, MUC1, SETDB1, GSTA2, HDAC2, CNN1, TCF12,
ZIC1, KAT6A, OTX1, SPIB, CXCR6, GCFC2, IGFBP2, AURKB, PLIN1, CXCL9, BMPR1B, TGFBI, H4C3, H4C2, H4C1, H4C6, H4C5, H4C4, H4C12, H4C11, H4C9, H4C8, H4C15, WNT10A, CEBPB,
H4C14, LGALS3, EPHA4, H4C13, H4C16, ALK, VDR, CARS1, SCX, FHL2, TRIM45, PPARA, GAD2, BRCA1, WNT6, NFAT5, WIF1, RHEBL1, FST, EP300, SAA1, ACVR1, IDS, HEYL, EFNB1,
HCN4, FGF20, FAH, MMP3, ASCL3, MAP4, LAMP1, AQP5, CCR6, GREM2, PARD6A, MX1, IRF2, KDM6A, EFNB3, CDA, PLAU, TNFSF13B, ITGA3, PRRX2, SBDS, NRTN, EEF1A1P6, OVOL2, COL1A2,
CITED2, MAEA, DECR1, HSPA4, CBL, UBB, STRA8, HOXB2, ARHGDIG, RNF43, VSX1, RHD, HOXC6, ATF5, CEMP1, ACTL6A, RUNX3, SLC1A3, PROP1, SUSD2, TAC1, NR5A1, CABLES1, APC, ERBB4,
TNFRSF12A, RHCE, BTK, CHRD, HACD1, GOT1, BEX2, SNAI2, ANGPTL3, RBL2, SLC5A5, PGC, CCNA2, FYN, TMA7, CD46, TIMP3, WNT5B, SERPINE1, MIR146A, DLX2, PARP1, PROM2, REXO2, FZD2,
C8orf48, IPO13, KCNA2, NUMA1, UCP1, MMP12, TGFBR1, TRIM37, WNT2, DKK3, ACHE, PRTN3, RTN4, PTPRZ1, CX3CR1, GLUL, EEF1A1, THOC5, ONECUT1, FANCE, SLC20A2, HES7, RPL13A, KLRC2, NR2E3,
SOX13, PVALB, RCOR1, LBX1, COL18A1, E2F3, HOXA5, GP9, UBC, ACTA1, GRB2, CREB5, CCL20, NEFL, HNF1A, MAPK14, DPPA5, FGFR4, SETMAR, ERBB3, SMURF1, G6PD, TRIM5, HNF1B, CEBPD,
MYO7A, DNM2, ADAMTS13, CD151, JARID2, CDKN2C, RPS27A, ADGRG1, SFRP4, CDX2, HOXA3, CCL25, DOCK8, TRAC, CEBPZ, ZBTB33, GSTP1, GYPE, MRTFA, TCIRG1, TNS1, ERVW-1, CCNB1, FZD4, STIL,
CXCR1, MDK, PGR, ZEB1, CDKN2D, HELT, SGK1, IRF1, FOXC2, TLR9, KIR2DL2, HDAC5, ELAVL4, OCIAD1, LXN, LEPR, AGPS, RICTOR, TRIM3, NHSL1, TAB1, CXCL2, CD1C, NTF4, OPN1SW,
HAS2, FMOD, GDF15, IL9, HHEX, C5AR1, ONECUT2, BMP1, GLT8D1, TBX2, AXL, MYL7, NEIL3, NPS, CCL19, TSC22D3, NKAP, UGT2B17, HLA-DRB1, FOXF1, RCC1, TJP1, NSMCE3, APAF1, MYCL,
FAT4, PIWIL2, PTGER4, RSPO2, TAF4, S1PR3, THBS4, PEG3, TFF2, EZR, GJB1, CST3, HCK, PCGF2, CFAP92, RYK, SRSF2, KLRB1, GZMH, CTSG, HOXB6, ROBO4, CASK, MIR137, CXCR5,
TICAM2, NR2F1, TBX20, CHEK1, PARD3, GREM1, S100A6, PUM2, TACSTD2, FOSL1, THBS1, SPRY4, ATG7, TERF1, CCN4, MIR21, ITGA7, CX3CL1, F3, QRSL1, GPSM2, DISP2, LIM2, TCF7L1, LFNG,
CHAD, PRNP, ETV2, SIK1, PKM, HOXA4, VIL1, CXCL13, INPP5D, AIFM1, GRM5, BHLHA15, HAND2, SMAD6, CARD17P, MATN2, PTCH2, SIRT2, SPRY2, TYK2, NOD2, MAFA, MIR181C, TBX21, EGR2,
HMMR, UEVLD, FGF6, TNR, SH2D5, KCNA4, LRRC17, KLF2, ANXA2, MYT1, ICAM3, FLG, TBX6, MIR93, KAT2B, CUL4A, OVOL1, NRP1, F9, GPM6A, PAX9, HOXB7, HCN2, BEX1, F2,
CXCL6, FOXL1, ALDH1A3, CALCA, POLR1B, LTA, SLC5A7, MRPS18A, NET1, WNT9A, NKX2-8, E2F4, HOXA11, KRT38, ATP6V0A2, NFIB, EFS, NDUFB11, CTAG1A, FSTL1, CYP1A1, HSBP1P2, C3AR1, PDPN, ANG,
CD6, CIITA, UBE3A, TMEM59, TRIB1, ADAM10, FECH, SMIM3, MKI67, UPRT, AKT2, EMILIN3, DAPK2, GAS7, REL, TMEM140, TLR1, CRAMP1, FUT1, CHL1, CD177, ALDH3A1, TSLP, SENP8, NFIC,
CRB2, LMX1B, ANGPTL4, CADM1, CCNA1, SYK, TFEC, G0S2, TACC3, IRAK1BP1, POU3F2, ANGPTL2, GAS6, DNAH8, KREMEN1, CDK5, NOX1, LCE1E, LTN1, IRX6, CCL7, HTT, NR2F2, SENP6, MIA,
CTAG1B, CLDN11, LPP, OSMR, CEACAM8, RASA4, BAHCC1, BSG, DVL2, BMP5, BTC, NR4A3, KRT20, AHI1, JUP, DNER, MIR223, FUT6, PHC1, TRPS1, NNAT, NRCAM, PML, LDLR, KLRA1P,
PLK1, PDE5A, RBFOX1, CDCP1, MEF2D, NFE2L2, CEP68, MGAM, AGO2, HHIP, UNKL, ALAS2, PSPN, NR5A2, HSP90AA1, CTF1, CYBB, DYRK3, GAL, TTR, BTF3L4, ZNF558, CD163, BMPER, TXN,
ULK3, CALD1, FRS2, FBL, DOT1L, PLAT, TNIK, GDF3, MMP7, MIR27B, HSP90B1, CCL4, CD244, EMCN, TRIM33, TLR6, LIG4, SERPINC1, SKAP2, CTCF, VHL, FNDC3B, ADGRE5, APLNR, CD37,
FURIN, PIM2, KDM2A, RNF113A, KCNN4, SIRT3, GSTT4, JUNB, HAPLN1, GSTT1, CD70, PRDM4, BEND6, FES, PHACTR4, CPEB1, STK36, CCL13, WNT16, UPK1A, ADAMTS5, PPIP5K1, PPIG, MAPK1, VAPA,
ALOX15B, SS18, MN1, ZKSCAN7, NCOR1, IDH2, DOCK4, ROBO1, ABCC1, PLG, DACH1, MAGED1, IFNA2, EREG, HLF, ITGB2, CDCA4, L1CAM, TCOF1, NRARP, CCL27, IGHV3-30, CACNG7, SPON1, CBX2,
GPX1, ITGA11, NPY, XRCC6, SGPL1, NPPA, MUC5B, LLGL2, CCDC140, KDM2B, TEAD2, VENTX, CXCL16, MYH1, ELN, ASPA, TIMM17B, FOXC1, COPS5, HUWE1, IGFBP3, FBLL1, DCT, ELAVL2, ADCYAP1,
GPC3, FABP5, HOXB1, SH2D1A, SIRT6, ATG10, RPE65, ZC3H18, NDFIP1, MIR26B, EVX1, RFX3, ERAS, NCOA2, IER3, CA2, PLAUR, MIF, LY6E, UHRF1, DAPK1, TNFSF9, MAP3K5, NUP85, GRN,
MIR363, MDM4, TLX1, SKP2, DCHS1, RNF185, DACT1, SMURF2, ZNF467, CDCA7, GPC1, DCUN1D1, EPC2, HLA-DQB1, SMARCD3, NID1, WNT4, MRI1, KLF5, KY, PTPMT1, NEUROD6, TM4SF1, ADGRA3, CRB1,
ZMPSTE24, POU3F4, PROKR1, ROR2, PBXIP1, HEMGN, HIC1, AKAP13, EGFL7, MIRLET7B, CNR1, CLEC12A, MIR222, MBD6, SETD1A, SPHK1, PPBP, AQP1, POMC, RPS19, ETV1, MYRF, PEBP1, GRAP2, GSN,
EAF1, S1PR5, RAD51, FBXL16, CCNE2, INSM1, ALDH1A2, FOXO4, BTBD16, EGFL6, SERTAD4, LSAMP, ETV5, GSX1, BTG2, VEGFB, CR2, EFNA2, BAD, MIR214, RGS18, HSF4, PTK2B, LHX3, EXT1,
CPM, S1PR2, PSTPIP1, SSX2B, RETN, LTBP3, CYGB, ITGB8, HSF1, ETS2, CYP1B1, WWP1, L3MBTL1, HLCS, IGLV2-14, TTC7A, CLASP2, BCL2L2, FSCN1, E4F1, STXBP2, OR4C12, DVL1, RELA, COL7A1,
SNAPC3, ACVR2B, IL13, MAPK9, DPPA4, LLGL1, VIP, SEL1L, BCL9L, MYL12B, VWC2L, RBM25, BRCA2, ELP1, SDC4, BCL2L13, AHCTF1, COMMD6, ADM, CAMTA1, HAS3, ALOX5, CD1D, LCE1D, IL1R1,
GMPPA, LTBP2, FBXL20, KRT1, DYRK1A, PTBP2, GNL3, HOXA2, CDT1, LAMB3, FUT9, CBX8, CFAP57, DPPA2, AP3B1, CKAP2L, CALM2, CALM3, TAGLN2, EZH1, RBM15, NDRG2, CTSC, CD248, YY1,
CALM1, CD226, APCDD1
